Abnormal Respiratory Function MP:0002327
Mus musculus, Enrichr library MGI Mammalian Phenotype Level 4 2024

Set type: genes associated with a phenotype
Resource: http://www.informatics.jax.org/

Genes (13):
- Ache (acetylcholinesterase)
- Atp1a3 (ATPase, Na+/K+ transporting, alpha 3 polypeptide)
- Cisd2 (CDGSH iron sulfur domain 2)
- Cyld (CYLD lysine 63 deubiquitinase)
- Gls (glutaminase)
- Ighmbp2 (immunoglobulin mu DNA binding protein 2)
- Mfap4 (microfibrillar-associated protein 4)
- Phox2b (paired-like homeobox 2b)
- Pitx3 (paired-like homeodomain transcription factor 3)
- Prkn (parkin RBR E3 ubiquitin protein ligase)
- Rarb (retinoic acid receptor, beta)
- Ticam1 (TIR domain containing adaptor molecule 1)
- Tlr3 (toll-like receptor 3)
